# NELF-B

Organism: Drosophila melanogaster
Source: TransmiR v3, ChIP-seq

Level 1: binding at a predicted promoter (137):
- dme-mir-312
- dme-mir-304
- dme-mir-9388
- dme-mir-9375
- dme-mir-2495
- dme-mir-190
- dme-mir-1006
- dme-mir-12
- dme-mir-79
- dme-mir-4984
- dme-mir-2489
- dme-mir-33
- dme-mir-375
- dme-mir-1005
- dme-mir-3645
- dme-mir-310
- dme-mir-193
- dme-mir-281-2
- dme-mir-9373
- dme-mir-9380
- dme-mir-4968
- dme-mir-2a-2
- dme-mir-4951
- dme-mir-276a
- dme-mir-3643
- dme-mir-303
- dme-mir-2a-1
- dme-mir-9382
- dme-mir-9b
- dme-mir-4912
- dme-mir-9c
- dme-mir-9374
- dme-mir-954
- dme-mir-1016
- dme-mir-281-1
- dme-mir-2498
- dme-mir-252
- dme-mir-3642
- dme-mir-313
- dme-mir-4957
- dme-mir-1010
- dme-mir-184
- dme-mir-2282
- dme-mir-991
- dme-mir-308
- dme-bantam
- dme-mir-2491
- dme-mir-279
- dme-mir-282
- dme-mir-4977
- dme-mir-277
- dme-mir-4914
- dme-mir-2281
- dme-mir-4962
- dme-mir-967
- dme-mir-8
- dme-mir-11182
- dme-mir-986
- dme-let-7
- dme-mir-1007
- dme-mir-92b
- dme-mir-100
- dme-mir-311
- dme-mir-14
- dme-mir-992
- dme-mir-34
- dme-mir-92a
- dme-mir-9378
- dme-mir-2b-1
- dme-mir-4980
- dme-mir-965
- dme-mir-4958
- dme-mir-1013
- dme-mir-2493
- dme-mir-4971
- dme-mir-4948
- dme-mir-4975
- dme-mir-4913
- dme-mir-10
- dme-mir-9377
- dme-mir-11
- dme-mir-317
- dme-mir-9379
- dme-mir-1009
- dme-mir-988
- dme-mir-318
- dme-mir-3641
- dme-mir-4942
- dme-mir-2b-2
- dme-mir-2535b
- dme-mir-4964
- dme-mir-4943
- dme-mir-283
- dme-mir-4972
- dme-mir-995
- dme-mir-4969
- dme-mir-305
- dme-mir-4965
- dme-mir-4940
- dme-mir-982
- dme-mir-4978
- dme-mir-999
- dme-mir-4985
- dme-mir-4956
- dme-mir-2492
- dme-mir-4918
- dme-mir-994
- dme-mir-306
- dme-mir-9384
- dme-mir-4919
- dme-mir-307a
- dme-mir-1015
- dme-mir-275
- dme-mir-1003
- dme-mir-9371
- dme-mir-278
- dme-mir-1012
- dme-mir-996
- dme-mir-4954
- dme-mir-2500
- dme-mir-998
- dme-mir-966
- dme-mir-4987
- dme-mir-4949
- dme-mir-2494
- dme-mir-13b-2
- dme-mir-970
- dme-mir-4974
- dme-mir-3644
- dme-mir-4955
- dme-mir-125
- dme-mir-4944
- dme-mir-2279
- dme-mir-4953
- dme-mir-7
- dme-mir-2283
- dme-mir-4967
